Organism: Dictyostelium discoideum
Source: Gene Ontology annotations
Aspect: biological process
Evidence codes: IEA electronic annotation

Genes annotated directly (1):
- ggps1: involved in, IEA

GO term: geranylgeranyl diphosphate biosynthetic process
The chemical reactions and pathways resulting in the formation of geranylgeranyl diphosphate.
Identifier: GO:0033386
Synonyms: geranylgeranyl diphosphate anabolism; geranylgeranyl diphosphate biosynthesis; geranylgeranyl diphosphate formation; geranylgeranyl diphosphate synthesis
Parent terms: is a phospholipid biosynthetic process; is a terpenoid biosynthetic process; is a geranylgeranyl diphosphate metabolic process
